# protoporphyrin ferrochelatase activity

Organism: Arabidopsis thaliana
Source: Gene Ontology annotations
Aspect: molecular function
Evidence codes: IBA biological aspect of ancestor; IEA electronic annotation; IGI genetic interaction

Catalysis of the reaction: heme B (protoheme) + H+ = Fe(2+) + protoporphyrin IX.

Genes annotated directly (2):
- FC2: enables, IGI with SGD:S000005702 PMID:9753778; IEA; IBA
- FC1: enables, IGI with SGD:S000005702 PMID:9753778; IEA; IBA

Identifier: GO:0004325
Synonyms: ferro-protoporphyrin chelatase activity; protoheme ferro-lyase (protoporphyrin-forming); protoheme ferro-lyase activity; protoheme ferrolyase activity
Parent terms: is a lyase activity
